# rRNA methylation (GO:0031167)

Organism: Saccharomyces cerevisiae
Source: YeastEnrichr library GO Biological Process 2018
Set type: genes annotated to a Gene Ontology biological process

Genes (11):
BMT6, DIM1, SPB1, MRM2, BMT5, EMG1, RCM1, RRP8, MTF1, NOP1, NOP2
